Whispering dysphonia hereditary
Homo sapiens, Enrichr library Rare Diseases AutoRIF ARCHS4 Predictions

Set type: genes associated with a disease
Resource: https://amp.pharm.mssm.edu/geneshot/

Genes (200):
ABCA2, ADAM11, AK5, APBB1, APLP1, ARHGDIG, ASPNAT, ATP1A3, ATP1B2, ATP2B2, ATP2B3, ATP6V0A1, B3GAT1, B4GAT1, BRSK1, BSN, CA11, CABP1, CADM2, CADM3, CADPS2, CALM1, CALN1, CALY, CAMK2A,
CAMK2B, CAMK2N1, CAMKK2, CARNS1, CASKIN1, CBLN3, CDH22, CDK5R2, CEND1, CHD5, CHN1, CHRM1, CLCN4, CLIP3, CLSTN3, CNP, CPLX1, CPLX2, CPNE6, DIRAS2, DLG2, DLG4, DLGAP1, DNAJC6, DNM1,
DOCK3, DYNC1I1, ENO2, EPB41L1, FAIM2, FAM131B, FAM163B, FBXL16, GABBR1, GABRA1, GABRD, GALNT17, GAS7, GNAO1, GPRC5B, GRIN1, GRIN2C, GRM4, HAPLN4, HCN2, HPCA, HPCAL4, IDS, IQSEC3, JPH3,
KCNA1, KCNA2, KCNC1, KCNC2, KCNJ10, KCNJ4, KCNJ9, KCNQ2, KCNT1, KIAA0513, KIF1A, KIF3C, KIF5A, KNDC1, LGI3, LYNX1, MAG, MAP1A, MAPK8IP1, MAPK8IP2, MAPRE3, MBP, MCF2L, MOG, MTURN,
MYRF, NAP1L2, NAPB, NCDN, NCS1, NDRG2, NDRG4, NFASC, NGEF, NPTX1, NPTXR, NRXN2, NXPH3, OLFM1, PACSIN1, PAQR6, PDZD4, PHF24, PHYHIP, PIANP, PLEKHB1, PLP1, PNMA8B, PPFIA4, PPP2R2C,
PREPL, PRKAR1B, PRKCE, PRKCG, PRKCZ, PRR18, PRRT1, PRRT2, PSD, PTGDS, QDPR, RAB3A, RAB6B, RAP1GAP, RAPGEF4, RAPGEF5, RASGRF1, RBFOX3, RIMS3, RP11-278L15.6, RP5-1187M17.10, RPH3A, RTN3, RUNDC3A, SCAMP5,
SCN1B, SCN2A, SCN2B, SEPTIN4, SEPTIN5, SERPINI1, SH3GL2, SLC12A5, SLC17A7, SLC1A2, SLC22A17, SLC6A1, SLC6A17, SLC6A7, SLC8A2, SNAP25, SNAP91, SNCB, SNPH, SPTBN4, SRCIN1, STX1B, STXBP1, SULT4A1, SV2B,
SYN1, SYN2, SYNGR1, SYNPR, SYP, SYT1, SYT11, SYT2, TAFA5, TEF, TMEM130, TMEM151A, TMEM151B, TMEM235, TMEM59L, TMOD2, TPPP, TSPAN7, UNC13A, UNC5A, VAMP2, VSNL1, VXN, YWHAH, ZNF365
